# positive regulation of binding

Organism: Homo sapiens
Source: Harmonizome dataset GO Biological Process Annotations 2015
Set type: biological process

Any process that activates or increases the rate or extent of binding, the selective interaction of a molecule with one or more specific sites on another molecule. (Gene Ontology, GO_0051099)

Genes (100):
- ABL2 (ABL proto-oncogene 2, non-receptor tyrosine kinase)
- ACD (ACD shelterin complex subunit and telomerase recruitment factor)
- ADD1 (adducin 1)
- ADD2 (adducin 2)
- AKTIP (AKT interacting protein)
- ANXA2 (annexin A2)
- ARRB1 (arrestin beta 1)
- BAMBI (BMP and activin membrane bound inhibitor)
- BMP4 (bone morphogenetic protein 4)
- BRD4 (bromodomain containing 4)
- CAPRIN2 (caprin family member 2)
- CDK5 (cyclin dependent kinase 5)
- CDK9 (cyclin dependent kinase 9)
- CEBPG (CCAAT enhancer binding protein gamma)
- CLIC2 (CLIC family member 2)
- CRBN (cereblon)
- CSF3 (colony stimulating factor 3)
- CTBP2 (C-terminal binding protein 2)
- CTHRC1 (collagen triple helix repeat containing 1)
- DPH3 (diphthamide biosynthesis 3)
- EBF2 (EBF transcription factor 2)
- EDF1 (endothelial differentiation related factor 1)
- EGF (epidermal growth factor)
- EIF2AK3 (eukaryotic translation initiation factor 2 alpha kinase 3)
- EP300 (EP300 lysine acetyltransferase)
- EPB41 (erythrocyte membrane protein band 4.1)
- EPB41L5 (erythrocyte membrane protein band 4.1 like 5)
- ERCC2 (ERCC excision repair 2, TFIIH core complex helicase subunit)
- FKBP1A (FKBP prolyl isomerase 1A)
- GATA3 (GATA binding protein 3)
- GCG (glucagon)
- GSK3B (glycogen synthase kinase 3 beta)
- H2BC1 (H2B clustered histone 1)
- HAND2 (heart and neural crest derivatives expressed 2)
- HERPUD1 (homocysteine inducible ER protein with ubiquitin like domain 1)
- HES1 (hes family bHLH transcription factor 1)
- HIPK2 (homeodomain interacting protein kinase 2)
- HMGA2 (high mobility group AT-hook 2)
- HMGB1 (high mobility group box 1)
- HMGB2 (high mobility group box 2)
- HSP90AB1 (heat shock protein 90 alpha family class B member 1)
- IGF1 (insulin like growth factor 1)
- IRF4 (interferon regulatory factor 4)
- ISL1 (ISL LIM homeobox 1)
- ITGA2 (integrin subunit alpha 2)
- JAK2 (Janus kinase 2)
- KRIT1 (KRIT1 ankyrin repeat containing)
- LFNG (LFNG O-fucosylpeptide 3-beta-N-acetylglucosaminyltransferase)
- LRRK2 (leucine rich repeat kinase 2)
- MAPRE1 (microtubule associated protein RP/EB family member 1)
- MAPRE3 (microtubule associated protein RP/EB family member 3)
- MED25 (mediator complex subunit 25)
- MEF2C (myocyte enhancer factor 2C)
- MEN1 (menin 1)
- MFNG (MFNG O-fucosylpeptide 3-beta-N-acetylglucosaminyltransferase)
- MMP9 (matrix metallopeptidase 9)
- MYOCD (myocardin)
- NEUROD1 (neuronal differentiation 1)
- NME1 (NME/NM23 nucleoside diphosphate kinase 1)
- NRP1 (neuropilin 1)
- PARK7 (Parkinsonism associated deglycase)
- PARP1 (poly(ADP-ribose) polymerase 1)
- PDX1 (pancreatic and duodenal homeobox 1)
- PITX2 (paired like homeodomain 2)
- PKD1 (polycystin 1, transient receptor potential channel interacting)
- PLAUR (plasminogen activator, urokinase receptor)
- PLCL1 (phospholipase C like 1 (inactive))
- PLCL2 (phospholipase C like 2)
- PLK2 (polo like kinase 2)
- PLXND1 (plexin D1)
- PON1 (paraoxonase 1)
- PRKN (parkin RBR E3 ubiquitin protein ligase)
- PYGO2 (pygopus family PHD finger 2)
- RALB (RAS like proto-oncogene B)
- RAN (RAN, member RAS oncogene family)
- RAPGEF2 (Rap guanine nucleotide exchange factor 2)
- RARA (retinoic acid receptor alpha)
- RFNG (RFNG O-fucosylpeptide 3-beta-N-acetylglucosaminyltransferase)
- S100A10 (S100 calcium binding protein A10)
- SIRT2 (sirtuin 2)
- SKI (SKI proto-oncogene)
- SMARCA4 (SWI/SNF related BAF chromatin remodeling complex subunit ATPase 4)
- SPAG8 (sperm associated antigen 8)
- SPTA1 (spectrin alpha, erythrocytic 1)
- STING1 (stimulator of interferon response cGAMP interactor 1)
- STK3 (serine/threonine kinase 3)
- STK4 (serine/threonine kinase 4)
- TCF7L2 (transcription factor 7 like 2)
- TGFB1 (transforming growth factor beta 1)
- TICAM1 (TIR domain containing adaptor molecule 1)
- TIRAP (TIR domain containing adaptor protein)
- TRAF2 (TNF receptor associated factor 2)
- TRAF4 (TNF receptor associated factor 4)
- TRAF6 (TNF receptor associated factor 6)
- TRIB3 (tribbles pseudokinase 3)
- TWIST1 (twist family bHLH transcription factor 1)
- TXN (thioredoxin)
- USP33 (ubiquitin specific peptidase 33)
- VTN (vitronectin)
- WNT3A (Wnt family member 3A)

Link: http://amigo.geneontology.org/amigo/term/GO:0051099
